developmental and epileptic encephalopathy 113
Danio rerio, Alliance of Genome Resources disease annotations

A developmental and epileptic encephalopathy that is characterized by severe early-onset recurrent epilepsy, which is worsened by treatment with levetiracetam and that has material basis in homozygous mutation in the SV2A gene on chromosome 1q21.

Identifier: DOID:0051085
Synonyms: DEE113
Parent terms: is a autosomal recessive disease; is a developmental and epileptic encephalopathy
Evidence codes: IEA electronic annotation

Associated genes (1):
- sv2a (synaptic vesicle glycoprotein 2A): implicated via orthology, IEA based on SV2A (Hsa)
